Organism: Sus scrofa
Source: Gene Ontology annotations
Aspect: molecular function
Further genes annotated only to more specific terms: 428
Evidence codes: IBA biological aspect of ancestor; IDA direct assay; IEA electronic annotation

Genes annotated directly (7):
- CLPS (colipase): enables, IEA; IBA
- CLPSL2 (colipase like 2): enables, IEA; IBA
- DNMT3L (DNA methyltransferase 3 like): enables, IBA; IEA
- IDH3B (isocitrate dehydrogenase (NAD(+)) 3 non-catalytic subunit beta): enables, IDA PMID:6853513
- MID1IP1 (MID1 interacting protein 1): enables, IBA; IEA
- IDH3G (isocitrate dehydrogenase (NAD(+)) 3 non-catalytic subunit gamma): enables, IDA PMID:6853513
- BCAS3 (BCAS3 microtubule associated cell migration factor): enables, IBA; IEA

Genes annotated directly: enables, IEA (43):
ABL1, ABL2, ALOX5AP, APOC2, ARL1, CFLAR, CHN2, COQ8A, COQ9, CTSA, DAD1, DCP1A, DCP1B, DPM2, DPM3, FAM47E, FNIP1, FXN, GM2A, GPR158, KAT2B, LTC4S, MGST2, MLH1, MSH2,
NANOS1, NANOS2, NCOR2, PARP1, PLAUR, POLD2, POLR2A, POR, PRKCE, PRKRA, RACK1, SDHAF4, SFRP2, SLX4, SNCA, SUZ12, TIMELESS, WDR4

Genes annotated directly: enables, IBA (6):
RAMAC, WRNIP1, UTP14A, SSBP1, ACBD6, CASP3

GO term: enzyme activator activity
A molecular function regulator that increases a catalytic activity.
Identifier: GO:0008047
Parent terms: is a enzyme regulator activity; is a molecular function activator activity
Child terms with annotated genes: GTPase activator activity (212); acetyltransferase activator activity (7); cyclase activator activity (7); superoxide-generating NADPH oxidase activator activity (7); peptidase activator activity (30); kinase activator activity (115); phosphatase activator activity (21); DNA polymerase processivity factor activity (3); ornithine decarboxylase activator activity (2); phosphatidylcholine-sterol O-acyltransferase activator activity (4); lipase activator activity (18); ubiquitin-protein transferase activator activity (9); recombinase activator activity (1); tRNA methyltransferase activator activity (1); guanyl nucleotide exchange factor activator activity (2); nuclease activator activity (1)
